Organism: Rattus norvegicus
Source: Rat Genome Database, Mammalian Phenotype annotations

Genes whose perturbation gives this phenotype (1):
- Slc9a6 (solute carrier family 9 member A6): PMID:34928329

Further genes annotated to more specific terms (1):
Gla

Phenotype: abnormal lysosome physiology
ability of lysosomes to produce enzymes necessary for digestion of exogenous material is impaired
Identifier: MP:0003172
Parent terms: is a abnormal intracellular organelle physiology
Child terms with annotated genes: lysosomal protein accumulation (1)
